# response to butyrate

Organism: Mus musculus
Source: Gene Ontology annotations
Aspect: biological process
Evidence codes: IEA electronic annotation

Any process that results in a change in state or activity of a cell or an organism (in terms of movement, secretion, enzyme production, gene expression, etc.) as a result of a butyrate stimulus.

Genes annotated directly (1):
- Pik3ca (phosphatidylinositol-4,5-bisphosphate 3-kinase catalytic subunit alpha): involved in, IEA

Further genes annotated to more specific terms (2):
- Camp (cathelicidin antimicrobial peptide)
- Cldn1 (claudin 1)

Identifier: GO:1903544
Parent terms: is a response to fatty acid
Child terms with annotated genes: cellular response to butyrate (2)
